# Pericyte, Heart

Organism: Mus musculus
Source: CellMarker 2.0
Tissue: Heart
Condition: normal

Marker genes (3):
- Kcnj8 (potassium inwardly-rectifying channel, subfamily J, member 8): experiment (PMID 35222420)
- Pdgfra (platelet derived growth factor receptor, alpha polypeptide): experiment (PMID 32972203)
- Tcf21 (transcription factor 21): experiment (PMID 32972203)

Cell Ontology: CL:0000669
Papers: Single-Cell RNA Sequencing Analysis Reveals a Crucial Role for CTHRC1 (Collagen Triple Helix Repeat Containing 1) Cardiac Fibroblasts After Myocardial Infarction. Circulation 2020 (PMID 32972203) | Single-Cell RNA Sequencing Identifies Intra-Graft Population Heterogeneity in Acute Heart Allograft Rejection in Mouse. Frontiers in immunology 2022 (PMID 35222420)
